UTPc subcomplex
Homo sapiens, HGNC gene groups

Identifier: HGNC group 1490
Parent terms: subgroup of SSU processome

Members (2):
- NOL6 (nucleolar protein 6)
- RRP7A (ribosomal RNA processing 7 homolog A)
